Phenotype: phasmid socket absent
Species: Caenorhabditis elegans
Database: WormBase phenotype annotations
Description: Animals are missing the interfacial hypodermal cell (socket cell) of the phasmid sensillum pore.
Identifier: WBPhenotype:0001225
Parent terms: is a amphid phasmid sensillum morphology variant; is a cell phenotype

Genes whose perturbation gives this phenotype (25):
- bet-1 (Bromodomain-containing protein bet-1): (RNAi) WBPaper00036007
- cdk-2 (Cyclin-dependent kinase 2;cyclin-dependent kinase): (allele) WB:WBVar00251161
- cdk-8 (Cyclin-dependent kinase 8): (allele) WB:WBVar00250246
- ceh-20 (Homeobox protein ceh-20): (allele) WB:WBVar00249479
- egl-27 (Egg-laying defective protein 27;GATA-type domain-containing protein): (allele) WBPaper00004350
- ham-3 (SWI/SNF chromatin-remodeling accessory subunit 1): (RNAi) WBPaper00004350
- icd-1 (Transcription factor BTF3 homolog): (allele) WB:WBVar00251694
- K03B8.4 (uncharacterized protein): (RNAi) WBPaper00004350
- let-526 (ARID domain-containing protein): (RNAi) WBPaper00040473
- lin-17 (Frizzled-4): (allele) WBPaper00004350
- lin-54 (CRC domain-containing protein;Protein lin-54): (allele) WB:WBVar00249954
- lit-1 (Serine/threonine kinase NLK): (allele) WBPaper00004350
- oac-48 (Acyl_transf_3 domain-containing protein): (allele) WBPaper00005188
- pbrm-1 (Bromo domain-containing protein;HMG box domain-containing protein): (allele) WB:WBVar00249463; (RNAi) WBPaper00040473
- pop-1 (Protein pop-1): (allele) WBPaper00035069; (RNAi) WBPaper00005116
- psa-3 (Transcriptional coregulator psa-3): (allele) WB:WBVar00094757; (allele) WB:WBVar00249689
- rnt-1 (Runt-related transcription factor rnt-1): (allele) WBPaper00026860
- snfc-5 (SWI/SNF Subunit INI1 DNA binding domain-containing protein): (RNAi) WBPaper00004350
- swsn-1 (SANT domain-containing protein;SWI/SNF complex subunit SMARCC2;SWIRM-assoc_1 domain-containing protein): (allele) WBPaper00004350
- swsn-2.2 (SWI/SNF chromatin-remodeling accessory subunit 2): (RNAi) WBPaper00004350
- swsn-4 (SWI/SNF chromatin remodeling complex core catalytic subunit swsn-4): (allele) WBPaper00004350
- T23G4.128: (allele) WBPaper00005188
- tlp-1 (Zinc finger protein tlp-1): (allele) WBPaper00005188
- W10C8.17 (ncRNA): (RNAi) WBPaper00005116
- zen-4 (Kinesin-like protein): (allele) WBPaper00040200
